Organism: Homo sapiens
Source: ChEA3, Enrichr query co-occurrence library
Content: the 300 genes that most often appear with the factor in gene lists submitted for enrichment analysis

Co-occurring genes (297):
BHLHE40, DDR2, PXDN, CDKN1A, TRAF3, HOOK2, JUN, EGR1, DDIT4, AURKB, PRNP, TXNIP, ITM2C, EPRS1, CTDSP2, HSPA8, MYC, FOS, VIM, CCND1, ACTB, MRPS12, PDPK1, HIF1A, MRPS7,
POLR1G, YWHAZ, LRIG1, AHNAK, HSP90AA1, STAT1, ANXA2, B2M, HSP90B1, FN1, HSPB1, GNAS, CD44, DPYSL2, THBS1, LGALS1, GAPDH, PKN1, GNPDA1, NDRG1, SLC38A2, NFKBIA, TUBB2A, KLF6, GRN,
DUSP12, PIK3R1, LDHA, FTH1, MTCH1, IER3, HSPA5, ID2, DNPEP, ZFP36L1, SGK1, BTG1, CEBPB, HOOK1, ANXA1, SQSTM1, PRKCSH, APP, TUBA1A, TFRC, DDOST, FLNB, S100A10, DUSP6, TGFBR2,
UBC, ACTG1, MYH9, CSTB, IQGAP1, TOP2A, STAT3, CLIC4, EEF1A1, CDK6, ATP1B1, ENO1, PABPC1, HSP90AB1, NR3C1, XBP1P1, RGS2, INSIG1, ITGB1, EFNA2, TSC22D3, DLEC1, MBNL1, TIMP2, TAGLN2,
RTN4, CCND2, SLC7A5, P4HB, CELSR1, BTG2, VEGFA, SMAD3, MARCKS, IGF1R, ACTN1, ETS1, FASN, SOX4, RHOB, ANXA5, ZFP36, ARL4C, HMOX1, MCL1, TPM1, CD9, HHAT, GADD45A, ID3,
EIF4A2, PKM, JUNB, MLF2, SLC38A1, POLR1B, ALDOA, EEF2, FANCA, CTSB, MTHFD2, CTNNB1, GSN, LGALS3, ARF4, HSPD1, CITED2, TUBA1B, LMNA, NRIP1, ZFP36L2, PTMA, GDF15, SERPINB8, YWHAQ,
PSMA7, FNDC3B, CAV1, EGFR, ID1, NPM1, TGFBI, CALM1, GADD45B, KLF4, RPLP0, RRM2, S100A6, PTP4A3, CXCR4, RPS5, EPAS1, ARID5B, IFITM3, HERPUD1, CLTC, BASP1, PIGU, S100A9, CANX,
LAMC1, VCL, SPARC, PTEN, HNRNPU, ALCAM, PGK1, PCDHB16, IL6ST, ABCA1, COL1A1, GLUL, PSAT1, IGFBP3, TSC22D1, CSRP1, MT2A, ATF3, MARCKSL1, CALR, FOXO3, RAB31, CDK1, PARP1, FLNA,
ITM2B, TRIB1, NFIB, CHEK2, EIF1, APOE, CCN2, PFN1, TPT1, EZR, IDH1, RACK1, SSR1, LIMA1, SDC4, SLC2A1, LASP1, RPS14, JUND, PDCD4, PLPPR3, LDLR, DDX5, RPL3, IRS2,
S100A4, ACTR3, ITGA6, RPS3, TGM2, ERRFI1, SMIM29, FKBP5, ITGAV, MACF1, HNRNPA2B1, CKB, PRDX1, TXNRD1, H2AZ1, KPNA2, VCAN, PLEC, CD47, PTPRF, SERPINE2, FYN, MAT2A, CAPN2, GLRX,
ZMIZ1, CHD6, TMED10, PDLIM1, DHX15, GNAI2, H1-2, MRTFA, PHLDA1, TNS3, FADS1, CCNA2, MSN, JUP, RPS24, SOAT2, SULF2, SOCS2, KDM5B, JAK1, MAP4K4, LMNB1, NRP1, ATP2A2, TCF7L2,
SLC25A21, NUCKS1, PRKAR1A, CLU, JARID2, FAT1, ACTR2, ADD3, YBX1, PDIA6, EIF5, LPP, FHL2, SET, RPS6, CTSD, CFL1, TPI1, CIRBP, DSTN, CCN1, PLPP3

Transcription factor: NCOA3 (nuclear receptor coactivator 3)
